Organism: Homo sapiens
Source: Harmonizome dataset DISEASES Text-mining Gene-Disease Association Evidence Scores
Set type: disease
Association: gene-disease associations from automated text-mining of biomedical literature
Measurement: association by text-mining

Genes (25):
CALM3, CALM2, CALM1, KCNB1, ENTPD5, MOGS, HTN3, BTNL2, FBXO17, TLR4, MRC1, FN1, KAT5, LAD1, SUMF2, TES, CAT, CD4, CD83, CD68, PCLAF, PTPRC, CD22, ACTG1, HSPD1

Set: sporotrichosis
A primary systemic mycosis that results_in a systemic fungal infection, has_material_basis_in Sporothrix schenckii in animals and humans and results_in_formation_of red papule at the site of inoculation. (Human Disease Ontology, DOID_14484)
